microRNA set: mitochondrion to lysosome transport (GO:0099074)
Species: Mus musculus
Database: miEAA, GO Annotations indirect mature

microRNAs (1):
mmu-miR-421-5p
